Organism: Homo sapiens
Source: Harmonizome dataset DisGeNET Gene-Disease Associations
Set type: disease
Association: gene-disease associations curated from genetic association studies
Measurement: genetic association by data aggregation from genome-wide association and other genetic association studies

Genes (8):
GDF5, ASXL3, GNAS, EXT2, GJA1, NIN, SHOX, EXT1

Gene list: Madelung Deformity
An anomaly related to partial closure, or failure of development of the ulnar side of the distal radial growth plate, which results in an arrest of epiphyseal growth of the medial and volar portions of the distal radius. This leads to shortening of the radius and relative overgrowth of the ulna. (Human Phenotype Ontology, HP_0003067)
Link: https://www.disgenet.org/browser/0/1/0/C0152441
